# SALL4 (spalt like transcription factor 4)

Organism: Homo sapiens
Source: ChEA3 tissue library, liver
Content: genes co-expressed with the factor in samples of this tissue

Co-expressed genes (300):
LAMA1 VANGL2 IHH SYTL5 RPRM GPC3 TYRO3 SYT6 NR6A1 MAGED4B CASK STX3 PKDCC AFP PLEKHH1 IGSF3 CDX2 FLRT3 ZMYM3 OTX2 CACHD1 TRIM71 COL4A6 BRSK1 IGF2BP1
HS6ST2 PGF ALPK3 VRTN BCORL1 ASXL1 ZNF614 CTSV ZNF761 ZIC3 RFX6 USP11 HOOK3 HEPH PI4KAP2 ARID3B PLPPR3 HNRNPA1P27 HIC2 BIN1 IGF2BP2 DNASE1 SLC1A3 AK4 NLRP2
SKP2 ZNF320 SPINK1 JADE3 S100A13 GAL3ST3 EBF4 CTD-2224J9.8 FLRT2 MOSPD1 NEU1 LGI4 KLHL1 SOAT2 SMARCA1 RAB15 TBL1X MAGED1 ZNF160 MYO3A CTPS2 OCLN SPINT1 PITX2 VN1R51P
SLC25A36 NAALAD2 GRIP1 COL4A5 NSUN7 KDM5C CIB2 ZBTB40 CXCL17 APBB1 HTR1E SLC7A6 H2AP HSP90B1 ESRP1 MAGED4 FBN3 PDIA6 DUSP13B LCN9 P2RY6 DOCK3 ENTREP2 APLP2 ZNF826P
PDIA4 HSPA5 PTPN5 IGDCC4 ST8SIA2 NEDD4L IWS1 PARM1 CNKSR2 CLDN18 GOLM1 ZNF165 PTPRZ1 FAM220CP CMTM4 AC078899.3 DAGLA ZNF204P ZNF223 PDIA3 LHFPL2 RP11-420K14.1 PWWP3B MARCKS ATP9A
CLDN6 MS4A18 SMIM10L2A PRKCSH AFDN FMOD SACK1F GGT3P GATA5 SLC29A2 LMTK3 OOSP2 CRELD1 GJA1 RCBTB1 CCDC120 MAP3K9 SEMA6A NAP1L4P1 ARID3A SSXP10 ZNF711 CCDC183 FLVCR1 ATP7B
CYMP TRIM6 REEP1 LLGL1 TOP3B GGTLC5P FYRD1 OR8Q1P SORCS3 VAT1 OFD1 BMP2 PRSS46P AC226119.4 GFPT1 F11R CDH2 RCC2P6 MANF GAS2L1P2 HYOU1 ATP2A2 USP51 DRAXINP1 F2RL1
ROBO2 NFRKB C1QL2 YTHDC1 TBC1D3K EDA UBA1 BMF ELP1 IL36G LL0XNC01-131B10.2 FZD5 EPCAM NINL MEP1A ZNF558 MIER3 CNOT11 TMEM164 TSPYL2 HNRNPA1P64 UGT3A2 NRDC CAPRIN2 MORF4L2
SALL2 CCDC93 NPC1 UNC93A CCNJ TNFRSF10B ABCD4 DUSP9 SPMIP5 HOOK2 DNAJB11 PTPRM KLB OTUD3 CTB-167G5.7 NHS NECTIN2 LRRC1 MTA3 CEACAM19 BCAM EFNB2 TRPV6 NDNF ZG16
CCKBR GBF1 USP27X CRIPTOP7 IL1RAPL1 ANAPC4 RP5-1187M17.10 IGLON5 THOC5 CATSPERG PVR FAM9A SURF4 TUT4 CTD-2331H12.5 TCF7L1 COL26A1 IGSF1 RP11-366M4.14 UBE2Q2 PDCL3P4 TFCP2L1 MAPKBP1 TMEM229A TCEAL9
ZDHHC9 BATF3 MACROH2A2 OVOL2 VCAN PGM3 TLN2 SELENOV TCAF1 SNHG33 TMED9 MOB3B KLHL13 SRSF12 CLSTN3 ZNF189 DMRTC1B TRNP1 SBK1 GUCY2D SIPA1L1 PRDX4 ISX TMEM41B SOS1
HAVCR1 CAPN14 PPEF1 RPS6KA3 GGA3 ACSL4 MIA-RAB4B CDK16 OR4E1 CDKN1C MERTK ZNF391 MYO9A MFGE8 MID1IP1 RTL9 SCMH1 TSPAN18 DNAH2 CAPN12 STT3A MANBA ZNF730 GANAB ANKS1A
